Set: protein transport along microtubule (GO:0098840)
Species: Drosophila melanogaster
Database: FlyEnrichr library GO Biological Process 2018
Set type: genes annotated to a Gene Ontology biological process

Genes (13):
- CG42366 (uncharacterized protein)
- CG6652 (uncharacterized protein)
- cos (costa)
- dila (dilatory)
- fu (fused)
- IFT20 (Intraflagellar transport 20)
- IFT46 (Intraflagellar transport 46)
- IFT52 (Intraflagellar transport 52)
- IFT54 (Intraflagellar transport 54)
- IFT57 (Intraflagellar transport 57)
- nompB (no mechanoreceptor potential B)
- Oseg2 (Outer segment 2)
- Ttc30 (Tetratricopeptide repeat domain 30)
